Organism: Rattus norvegicus
Source: Gene Ontology annotations
Aspect: cellular component
Evidence codes: IDA direct assay

Genes annotated directly (1):
- Casq1 (calsequestrin 1): located in, IDA PMID:6355123

GO term: terminal cisterna lumen
The region between the inner and outer lipid bilayers of the terminal cisterna envelope. This space is enriched in calsequestrin.
Identifier: GO:0014804
Parent terms: is a sarcoplasmic reticulum lumen; part of terminal cisterna
